ZNF610
Homo sapiens, Harmonizome dataset JASPAR Predicted Human Transcription Factor Targets 2025

zinc finger protein 610.  (NCBI Entrez Gene Database, 162963)

Link: https://ncbi.nlm.nih.gov/gene/162963
Set type: transcription factor
Association: target gene-transcription factor associations predicted using known transcription factor binding site motifs
Measurement: association by computational motif search

Genes (2500):
PRKCA POU3F1 CHD6 BRD4 KMT5B NFYB RORA PURG ASPNAT HCN2 CERS1 EPB41L4B BRD1 GIGYF1 FBXL14 SLC39A13-AS1 WRN STK39 SHISA6 KMT2C CCNQ CREBBP ANKMY1 GTPBP6 NOTCH2NLB
PNCK HS6ST1 OTUD7A RGPD2 PAOX LRIG1 USF2 KCNMA1 CDH2 FAM171A1 USP48 TJP1 ZFTRAF1 BCL11B KLHL21 TMEM271 GPRIN1 SLC25A6 BCLAF3 IFFO2 LONP1 PPP3CA KCNQ3 NBPF10 NCOA3
TTLL12 B4GALNT4 INHBB COL6A1 DNMT3A BHLHE23 HTR7 LRP8 RNPC3 PANX2 LOC102724428 ADCY9 ZNF367 AFF2 UBE2Q1 GSE1 SLC22A23 SEPHS1 DCHS1 GPR153 ADGRB2 CCDC85C RASGRP2 TBCD HSPG2
NAA38 NRXN2 RASGEF1C FAM193B WIZ HDGFL3 FAM131B ZBTB2 RCOR1 MEX3D SYT7 ARHGAP21 MLLT1 MVB12B CFAP410 GRID1 PHF13 PSMG2 SPIRE1 NKAIN2 FAM240C JAG2 ANKRD13B GOLGA8A CBLN1
EGR3 AMFR ANKRD28 CLASP1 HECTD4 PDGFA MNX1 ADRA2C CAMSAP1 FAM174C PCBP3 GRB10 ANKRD44 LRRC75A GPC1 EZH2 ENTREP2 TMEM229A POGZ SHANK3 KIF13A KCNJ4 PPHLN1 YAF2 MAPK9
DDHD1 RELN FLRT1 DPEP3 DOK7 MAP1LC3B GSPT1 JAKMIP1 PRICKLE1 SAMD1 NKX2-4 SHB USP24 IRS2 CDYL2 LARP4B KLHL11 MTRR PITPNA TAF5L MAFG DENND5A MPP3 IQSEC1 SMCO4
VAV2 HNRNPD TCFL5 PHLDA3 TBC1D9B PCDHA4 CYRIA CDC42BPB LRP12 METRN TWIST1 PDZD4 BRD3 DIRAS1 SETD5 TCF3 PXDN RAD21L1 CHSY1 UNC79 BTBD7 NXPH4 XKR4 UBE2M GPR161
MYO1D RCAN2 ARL4C RPS6KA5 AHCTF1 UBL4A CST3 AGRN CNKSR3 CD24 GAREM1 AXIN2 RET TFDP1 HNRNPUL2 NRAS NETO2 MYCBP2 ARHGDIA TXNDC11 GNAQ CTXN1 SEMA5A SHANK1 GIT1
RAP1GDS1 PURB FMNL3 USP9X PDF PIK3CB ADGRA3 SEC16A MAP3K5 CTNND2 RAPGEF5 SPDYE10 CASKIN1 PTPRN2 MIA3 CBX4 CLIP1 PITPNM3 PPP2R3B LAMA1 TOX3 PKD1 RNF212 HOXA13 KATNAL2
MTUS1 TSPAN14 ZBTB18 SCO2 REPS1 DPEP2 CHCHD7 MAFA SMG1 CYB5R3 SH3PXD2B E2F8 PHF21B COPZ2 ZCCHC24 STRBP TCF15 PIEZO1 GAB2 PPTC7 CMTM4 PER3 MED13L NOG MAP3K9
CELSR1 CACNA1H AK3 LONRF1 DACH1 GALNT9 PHIP LMX1B PDS5A TXNDC5 UNKL PDE7A SH3BP4 NKX1-1 TOP2B SH2D5 KCND3 LRP11 ARHGAP39 PMEPA1 KCNJ11 PUSL1 SEL1L3 SMIM10L2B PXMP2
NXN QTMAN EBF4 LATS2 RYK ZMYND19 DGKI A4GALT PPP4R1 ABL2 POLR1D KMT2D TRIM33 RHEB UFSP1 BICD2 TTC9C ST8SIA6 DUSP7 TM9SF3 CEBPA TONSL INPP5A CTDSPL ZNF598
NPW NEXMIF CCNI NPTX1 ASMTL SLIT3 ACSL1 LARP6 IQANK1 ABR HES4 NFATC1 BPTF TOLLIP ADGRL1 SYCP2 KIAA0930 FBN1 NRCAM CHD1 MRPL40 JAK1 ELOF1 SYNCRIP LPAR1
ANKRD50 SCUBE1 RILPL1 VPS54 NSD3 SCAI PLAG1 LGR4 ZDHHC11B REV1 MAPK8IP2 CHRM4 DENND1A JAZF1 ATP2B4 CORIN ALS2CL PYGO1 MEX3B SMURF1 NR3C2 FAM78A CLTCL1 FOXK1 RAPGEF1
AK8 ADRA1D WNT6 GXYLT1 UBQLN4 DENND5B BNC1 ASAP3 LIMD2 ZNF281 BARX1 FSTL1 PPP4R3A MAD2L2 IER5L MBNL3 MYO5B GRIN2C FAM53B FLT4 CSNK1D SDC3 MTA2 PCYT2 OLFM2
BRD3OS HCN4 TEX9 PPP1R35 CFAP90 RAPH1 EMILIN3 PGBD5 ABCD1 DOCK9 LMBR1 SLC32A1 CDC42BPG ROGDI TLE5 CYTH1 ATP2B1 ELOB BAIAP2 ARHGAP32 ADAM10 UBTD2 SFMBT1 KANSL1L HECW2
ELL2 LIN9 SCARF2 SOX1 CYP27C1 ATXN1 IRF2BP2 ELOVL2 WDFY3 GFOD1 SAMD4A CHTF8 DERPC BACH2 RAB3B CCDC71L FOXD1 THRB HACD2 H3C13 TSNARE1 PCDH10 ANKS6 RAB40B ST3GAL2
CSNK2A2 NFKBIA INA ZNF480 ABCA2 CLPTM1L AGPAT2 NALF1 DOP1B USP12 CHKA GRIK3 ANKRD13D RNF19B TAOK3 INSYN2A TMEM185A DHRS13 DAZAP1 HAGH FAHD1 TMEM158 SRSF2 TAPT1 NR2F6
MAP4K3 ADAP1 HID1 LCORL AFDN ELOVL7 LGI2 HNRNPA0 NCAM2 KLF16 SALL3 GDNF BEGAIN LRRC14 POLE CHKB EMD DLG5 LRRC4 DSCAM KPNA1 GSC2 ST20-MTHFS ILRUN CADPS
LRFN1 URB2 RGS12 KCNG3 PACSIN2 SAV1 KLHL26 TEAD1 KPNA4 LRRC3C EPPK1 KCNH2 GRB2 SYDE2 FAM135B JUND SIM2 C1QL4 SLC4A11 CTU2 NAP1L4 WNT3A ZNF236 PEAK1 PARD3
CHML RRAGC GNG4 HOMER3 DNMBP INO80D B3GALT1 PPP1R9B FNIP2 EIF4G3 RBFA CACNB1 CPNE7 NKX6-2 IGDCC4 FBXL3 RPS6KA3 CENPV CDK19 MAPK1 TSTD1 ETF1 MCF2L FAM89A ZNF746
SYNDIG1L KIAA2013 PARD6G DNLZ ADD2 PROC ZNF521 TTC7B H4C15 CADM4 CNTN3 POFUT2 MFHAS1 ADCY8 LYNX1 SCAMP5 FBXO30 CPSF7 SDHAF2 ANKRD63 RGPD6 VPS9D1 SIX5 RPH3AL SFRP5
KIF21A ZNF652 IRS1 SHROOM2 SLC2A13 ELFN1 DCAF5 KDM7A SMAD2 FNBP1 CELSR3 MRPL41 CRTAC1 MMP28 HNRNPC TPPP VIPR2 RECQL4 PRKCZ ELF2 SP3 CCNE2 CGREF1 XYLT1 ZFR
ZNF395 LRRC58 ANKRD40 GRIK4 EFNB2 KLF15 ANKRD16 BAZ1A NCBP3 FLT1 SELENON CDH22 NOL4L COA8 KDM5B TMEM200C HELZ2 NTN4 KMT2B POLGARF ZNF260 MCRIP1 CPNE2 SYT3 FXYD6-FXYD2
SPPL3 TMEM253 DUSP4 BLACAT1 TENT4A HP1BP3 SLC41A2 TCERG1L ADAMTS16 SLC1A2 RGS9BP COBL DRAP1 PLEC DNAAF9 MAP3K2 SLC25A37 FGFR2 ISYNA1 RBBP7 CADPS2 LPCAT4 RNF157 TMEM54 MTMR12
TMEM129 UBE2J2 BPNT2 DGAT1 BRF1 QDPR TBC1D2B SH2D7 CMIP MYO1E PTPN9 MTCL2 TBX18 SLC35D1 PRR20E TSPY10 RGS7 MAOA MED26 BMP2 AGO2 MAP7D2 LSM14A ZNF704 SMAD7
SSBP2 NT5C2 LINGO3 COMMD3-BMI1 RCAN1 FAM168B EPHB2 AGTPBP1 IL15RA SLC15A4 AKT3 FASN BEAN1 GUCY1A2 SS18L1 RAB11FIP1 GPR143 MYZAP HTR1D FAM217B ANKRD11 PITX1 MARCKSL1 KLK6 KLF3
CCSAP WDR81 ATP6V1E2 JPH1 AHDC1 H1-10 SCYL1 FAM193A DDX6 UNC5A ZHX1 CDK4 NPPC DCUN1D2 EN1 PHACTR3 TBC1D4 ARHGAP35 NLRP3 MAP6D1 KIAA1549 POLK LRRN2 RALGDS GINS1
UBTF SLC35D3 RTN1 SORT1 YBX2 RFFL SLC35B2 ST6GAL2 ZNF768 LAMC1 TSPAN9 CHST9 SGMS1 MAPK12 DICER1 RRBP1 WBP4 RNF130 MMP17 SAMD10 ULK2 RNF126 SNAP91 SAP130 MARCHF9
ZIC2 CTTNBP2 SGCB MSANTD2 DGKE ZBTB20 TWF1 LRP6 MMP16 QRICH1 APBA1 GOLPH3 SUMO2 DZIP1L VEGFB SOWAHB ARFGEF1 EIF3J RNF166 TMCC1 KLF14 IRX4 ITPK1 ZNF503 ACOT7
GNPTAB PKMYT1 RASEF GRHL1 VGLL3 DGCR2 ZBTB39 INSR EIF2AK2 GPR135 CEBPD IFT25 MELTF F8A3 PLA2R1 AMZ2 DVL1 ARMC6 USP34 FAM78B UBIAD1 SUGP2 LNX2 GAS1 TUG1
FGFR1 HCN1 C1QL1 RPUSD1 PCBD1 CDKN2D TP53INP1 TEX2 UXS1 GLB1L2 CATSPERQ RGS19 OPRL1 RAI2 CDKN1C ASPG PCBP1 CDON NHSL3 STK40 GNA11 KCNH6 JMJD1C CASTOR2 PRODH
ABCB10 PTPRS KLF13 ELAVL3 CDKN2A RSPO3 IGDCC3 SHC2 PTPRT PELI1 RBM24 TLE1 BICDL2 WIPF1 PPP1R14B RBM15B RGS11 TFRC CKB GAB3 WNT10A ELMO1 PTCH1 ASPH FBH1
PTBP3 SH3RF1 NAIF1 MXRA7 DHCR24 KHSRP GATD1 FAM171A2 TSPAN5 LRRC23 FNDC10 ARFGAP1 TMEM240 ABHD12 KCNA7 PRICKLE4 ARL8A PPP1R12C UBE2G1 VSTM4 MCTP1 MAN1A1 B4GAT1 SCAF4 HACD1
SLC45A3 GVQW3 LHX4 NCKAP1 SLC4A7 GNA13 FGF4 MEGF8 SMIM29 ZDHHC14 TMEM163 FBXL20 ACE ACVR2B DRC4 FOXL2 ZBTB7A ZBED4 ALYREF ANKLE2 MXD3 RDX TMIE KYAT1 PABPC1L2B
YIF1A SHISA8 KCTD12 IRF2BPL NHERF1 IQSEC2 CACNA2D3 MORC2 GJA3 TUBB4B MIB1 BRAF RPL15 GLIS1 SDC1 DUSP6 IRX3 CBX2 WTIP GIPC1 RRP1B CARD16 MYO5A KIAA1614 DTNB
B3GAT1 PHLDA1 RELA NUMBL NHSL1 NPTXR KCNQ2 SRMS DOC2B RNF208 TNFSF4 SLC7A1 TUSC1 CNN3 CDK2AP1 THEM6 USP6NL FBXO36 BEND7 ING3 CDC42EP5 LRRC42 OSBP FEM1C ANKRD33B
RHOT1 SLC22A31 FYTTD1 POLR2J3 FXR2 RIMBP3C CDH15 PHF10 RAB35 RBFOX2 RIMBP3 TAF4 CCDC166 KCTD8 SEMA7A ZBTB44 ICOSLG NGB ZNF787 IGSF3 EML5 LRRC75B MTA3 PRKAG2 ADCY7
SLC17A5 U2AF1 EHMT2 TGFBRAP1 PTPN21 NSUN2 NRG3 RNF227 HMGA1 PMPCA ENTR1 ADRA2A PRDM4 RSBN1 CCDC40 ANXA4 FAM50A MBOAT2 WNT4 MAF INSYN1 ADGRG2 RAB11FIP4 SIX4 CFAP99
TMCC3 USP35 ANKRD60 COLEC12 ABHD17B ZCCHC14 NKX3-1 WAPL CERT1 FZD8 ACVR2A TAMALIN BMP7 NOA1 DEDD CNTN4 ADA NTAN1 DSC3 DAPK3 ATP9A RC3H1 SAPCD2 PANK4 NBPF11
SLC6A3 GPX1 C1QL2 RPL35 TTC6 HNRNPU SETD2 TMEM250 PTTG1IP DDX19B AARS1 ABLIM2 NRTN GDF7 DISP2 TEAD4 SETD1B THOC7 GNPDA1 HLA-C THAP12 NBPF14 LRRC3 RASGEF1A DDX51
NOC4L DIP2C HDAC9 RRM2B CDC25B CENPB INSM1 COL23A1 NYAP1 SHISA9 NRARP PPP1R3G FAM246A UBE2L5 ANAPC2 EMX1 SLC12A2 SLC38A2 FAM169A BEX2 NCAPH2 IBA57 NAT14 PROCA1 TLCD2
BTG3 TIMP2 WNT7A ADAMTS17 NRBP2 TUBGCP3 ABHD3 DUS1L SLC9A7 CAMK1D NOTCH1 ADAM11 UGDH DGKD HOXA11 AJAP1 PSMD13 SIRT3 PITPNM2 NKAIN1 EFNA2 ADAMTS7 ZFAND5 TSPAN7 FSTL3
FIGNL2 CAPN15 DIDO1 HNRNPDL CD47 IFT81 THSD7A MAZ ENOPH1 UBAC1 MEMO1 PIP4K2A ADCY5 TRAM1 WIPI1 RHPN2 DEXI PGP ANKRD10 SMARCC2 CATSPERZ IVNS1ABP ISM2 SHROOM1 MYO10
B4GALT6 EVL TIGD5 HOXA4 SBNO1 MKRN1 SLC6A20 KLHL29 ERICH1 ASCL2 ARHGAP12 RALGAPA2 RANBP9 HNRNPL KIF26B TMEM47 HIPK2 INTS12 TTC28 HRH3 HOXC8 SGPP1 TMEM59L SNTG2 LYNX1-SLURP2
AQP5 OTUD4 STON2 BCL7B WT1 BEND6 SPG7 SLC24A3 HMX3 NUP210 ACAN MAP3K15 TVP23C-CDRT4 NR2C1 LPIN2 IRX1 COLGALT2 RTN4RL1 PLD5 CPEB1 HDHD3 NR6A1 HMGN1 PTPRU PACC1
TMEM132D MAP3K6 PDGFB GSK3A FOXK2 LEMD2 FGF3 PEMT RHBDF1 PXDC1 ANPEP SIGIRR IGF1R METTL24 BCKDK PANK3 DCBLD2 SIGMAR1 PSD2 NMT2 TSC22D1 GABBR2 PRR36 TMTC4 RIMKLA
SLC25A25 LSM14B PPP1R1A UBR5 JMJD8 PRR18 RADIL SLC45A4 MKKS CDC34 FZD4 ZFTA IPMK DCAF1 SYN3 KLF10 ASTN2 POLR2B DBN1 ACOT12 ZNF792 CHST15 UBE2H PCDH1 WEE2
DENND11 SNX4 SATB1 NCALD CIAO3 HERC3 NKD1 HOMER1 FOXI3 SLC9D1 KIAA1958 REEP5 GCNT4 PLXNC1 APLN NUDT3 RAB20 KCNB2 LZTS1 PPAN-P2RY11 LGALS12 ANK1 NBPF20 ATP8B1 FBXW4
EPHA6 MROH1 IGFBP4 QSOX2 ADCY6 PDCD7 HAND2 UQCC5 INSM2 ENAH APBB1 CNIH3 NKAIN4 NIN SLTM SRP68 ABCA5 PEBP4 PCSK7 DFFB C2CD2 CATSPERD ASAP2 GCH1 KCNH3
AFAP1L2 SOX7 ARPC5L NUCKS1 BATF3 TASOR PKN2 SHANK2 TKT FOXA2 ZFPM1 ANP32B ATP6V1A COL18A1 ERRFI1 RTN2 EPB41L2 ANKRD17 SSX2IP SPI1 ADAMTS8 SOCS1 SLC25A22 SREBF1 ZNF77
UBE3A SOS2 SKIDA1 CEP104 CNOT12 MYBL2 DOCK7 TBC1D10B MYL11 TBC1D20 NUDT7 RGS17 FOXL2NB GXYLT2 SP4 FBXL16 MICU2 NME3 FGF18 AP4M1 FAM53A SOCS6 MAPK11 ZZZ3 FLOT2
DNAAF3 TRA2B LRP2 SRRD HPS4 CALY SMKR1 LIN54 TMDD1 ZMAT1 PIP5K1C RNF103-CHMP3 TGFB1 CAMK2G ABO ISY1-RAB43 PATZ1 MED15 ARFRP1 KCNK13 MERTK ENO1 NCOR2 MYO9A PDGFC
HUWE1 AGPAT3 PRKACB LRRFIP1 PAQR7 LRRC45 SH3KBP1 ESYT2 RHOD NEUROG2 DONSON KIF3B SLC35F1 AK7 ZNF362 EEIG1 NKX3-2 SLC75A1 CCDC57 SMIM32 NADK2 TARBP1 GLUL RAD21 WDR1
PHYKPL OAZ2 METRNL NTRK3 DHX15 JMJD6 RGPD3 VAV3 FOXD2 GSAP BEND4 PROKR2 MED13 KDM5C DNAJC21 LPAR2 SIK3 PGM2L1 CCDC88C HDAC10 LONRF2 NCOA2 ADAM12 MYO18A TENM4
SLC7A14 PTGR3 TTLL11 CADM2 MAP4 MAN1A2 SIN3A CHN1 ITGB3BP SIVA1 SLC24A4 NFRKB CBL SLC25A23 C8G FBXW5 WNT9A UBXN6 STX2 ZFAND4 DENND4B NUP98 MPST NRG2 RP9
BBS9 KL MAP6 MAML3 GLRX2 RFX8 PIP4K2B HIBCH KLHL25 TBC1D16 SCN3B AKAP5 COX6B2 TMEM243 EGR1 MCC TMEM132B SMAGP RAB11FIP2 MIF4GD SERGEF ZCCHC2 STRADA KCNK5 IL13
ALKAL2 RMI1 RBL1 GALE SLC66A2 TTC13 ARV1 CHTF18 KPNA3 RNF216 VOPP1 CLCF1 DNM1 TLL2 PITX3 NSMCE4A ZNF777 CBX1 CRMP1 MDK WDR91 SRD5A1 UBE3C B4GALT7 ZNF804A
SACK1H UBE2L6 CDK9 MAP3K12 UNC5D NHLRC1 DOCK6 SPAG9 GPR75-ASB3 GPR75 EPS15L1 LRRC37B ZSWIM9 MARCHF6 TMEM121B DIAPH1 PRDM12 WASHC1 REEP2 KCNA3 CCDC93 ST8SIA2 CEP112 ZDHHC21 DPY19L1
EIF4E1B PHC2 GTF2A1 ADGRB3 FZD5 AMELY PYCR3 TLCD4-RWDD3 MKI67 POLR2E SNRPD3 GUCD1 TMEM135 CACTIN TIGD2 FOXO6 IGLON5 CYS1 CCNL2 ITGB1BP1 TSC22D4 AP1S3 STARD13 ICAM5 HCFC1
TOR2A CYB5D2 FAM110C PHLDA2 DBNDD1 PPP6R1 RAP2A PLXND1 SUSD1 SEMA6B TXN2 GFPT1 MANSC4 MAP3K14 PRKAR1B NAA50 MED14 PPP1R3D CSRNP2 PLCD1 ABCC5 PRKAA1 ICA1 ZIC5 FGF11
SORCS1 NPAS2 RGS10 MAT2A ACSF2 NATD1 CHCT1 WEE1 TP53BP2 TESC PAXIP1 SLC22A17 SYNRG MTCL1 LRATD2 PHLPP2 TMEM11 MEAF6 NECTIN1 TBC1D9 CCND2 FBXL15 BRCC3 NALCN COMMD7
REV3L ARID3B SYT6 GNAZ CPOX USP39 NPHP4 DYNC1LI2 UNCX PPP1R13B ABHD17A MRPL14 SALL1 GPRIN2 PPM1H XBP1 ERO1A ZNF592 LTBP3 MMP23B OGFRL1 SEPTIN1 RASSF2 BCOR IGSF9B
HNRNPA2B1 SMCHD1 KPNA2 LHX1 DLGAP2 WNT7B CRTC2 SYNE3 LRRC7 PALM OTUD5 RFTN1 TRABD2B TMBIM6 GRM8 GBA2 HRK RNF228 PSMA7 ARHGEF11 HACE1 SLC4A10 SNX3 GPBP1 NDST2
RCC2 CACNG6 COL1A1 MCM9 TNIP2 INTS1 PIEZO2 ECPAS WHRN TMEM25 GLT1D1 RNGTT PLXNB1 TNRC6C ELL NRIP1 RAN FOXA3 SLC26A1 YEATS2 CIMIP3 MMD CORO2A OPRK1 TACC3
PDZD2 POPDC1 NOC2L CORO1C POLR2J UBE2N KDM1B TPMT GOLM1 HDAC4 APIP NOXA1 UBALD1 IMMP2L TNFRSF21 TEC PPP2R2A TRDMT1 DST TMEM200B MED16 CPSF1 FBXW7 HS3ST6 URGCP-MRPS24
LBR RFX2 SHE PPFIA2 CASZ1 LINGO1 TEX38 ARL17B PHF2 GATA5 STK24 ZNF513 NKX6-1 PGAP2 MCOLN3 ACBD3 FRYL ENHO ITGA11 GAS7 LPCAT1 POTEM HEG1 STAU2 PAWR
TMEM130 RAP1GAP SNX14 ZFYVE28 DOCK1 BIN1 RASSF3 XKR6 CENPT ELAVL1 ZNF786 TMC4 MIXL1 USF3 TOX CYFIP1 HEY1 KLF12 MTA1 PAPSS1 PARP1 DCLK3 BRD10 FOXA1 MYOCD
ADCYAP1R1 MED22 PPP2CA OCA2 NPIPA2 INPP5E PBX3 PLPPR3 CERK ZNF653 SEC63 LOC102724560 FBXO44 IZUMO4 FADS6 ZDHHC3 FKBP8 ASXL2 C1QTNF12 TTL CYTH3 FXYD7 MEF2A PSIP1 KANSL1
CHST1 DPYSL2 PNMA2 TMEM229B SLC9A3 PACS2 SYNJ1 ACSL6 RFLNA DUSP8 HUNK OSTF1 PTPN5 BNC2 PANK1 ERFE CHPF WDR27 SLC29A2 POMZP3 MAEL FOXO3 MFSD6 SNCB EFNB3
LBX1 KCNH8 CTAG1B PARP12 HES6 MANEAL NCOA6 ACSL3 SMIM39 B4GALT5 LYN CENPX MORC4 SOX3 GABARAPL2 STK4 ANAPC4 DMXL2 MIPEP KDF1 MSTO1 HMX1 SLC18A3 NUBP2 EZH1
MAP2K3 POFUT1 VAC14 ICMT GINM1 ZMYM2 NANOS1 EFS EEA1 SLC6A4 PPP2R1B LHX6 TSHZ3 CPSF3 OSBPL11 NCS1 NPTX2 IGFALS FZD7 TACR1 FKBP10 ETNK2 EIF1B CACNA2D1 FAM131C
EIF4E ABCC4 YPEL1 EZR CYLD B3GAT3 ADI1 CDH24 FTCDNL1 RBM48 CRACDL CARS2 TGOLN2 HBA1 HBA2 FBXL13 FAXC TRPC4AP MTHFD1L RAB23 TSEN34 PRIMA1 ADAM33 RABEP1 IGFBPL1
LY75-CD302 RAI1 ECE1 TMTC1 KCTD1 ISM1 STKLD1 MAN2B2 SETX SHISA2 AKT2 SOX21 ALK RHOC DNMT3B ADM2 SLC30A2 SRSF12 SERPINE2 AUH SFRP1 SCGB1D1 DCUN1D3 ERI2 MCRIP2
CASK AHNAK2 GALNTL6 ARRB1 MCM6 TMEM80 CHRNA3 SLFN11 DUSP12 PRPS2 TOX2 RTBDN FGF22 HARBI1 SULT4A1 PRKAA2 PLPP3 ZNF318 PRKRA CSTB TMEM150A TMUB1 RICTOR SLC22A16 MZT2A
SLC2A4RG RNPS1 VAMP3 VDAC1 ENTREP3 ZFR2 TSPAN31 ATP2A3 PKN1 H2AC11 L1CAM PHF23 C2CD4C GSK3B SDK1 TMEM187 BRME1 EGFL7 CDT1 SMARCD2 SELENOS SCAF1 NDE1 MARF1 SPNS2
CSNK1G2 AIDA MYL9 LRCH2 TMEM237 SEZ6L SCT RPAP3 NACAD HACL2 SLC7A5 SLC6A8 HIP1 MAPK3 ACO2 ANOS1 NPC2 MXD4 MCOLN2 GDF11 EPHB4 AKAP17A ACTR10 RASD1 ORMDL1
MEGF6 SHC3 SZRD1 UBE2L3 RANBP17 LRRC10B CACNB2 ISCA2 TLCD3A CLSTN1 ALX4 SLC7A10 RIPK2 LENG9 RNF149 HMGB2 CEP43 ADAMTS2 PDXK NPAS4 LOC390937 CPVL RAB6A ZNF83 SOD2
NEDD1 PHGDH ITSN2 LHFPL3 MALT1 PABPC1 POLR2L GNB4 EBF3 PDCD2 GPLD1 PREX1 SCRT1 IL6ST KPNA5 NOTCH3 ELF4 E4F1 GRID2 PTPRK EPHA10 TMEM178B CABLES2 THNSL2 MTMR7
GBGT1 POU6F1 FLOT1 SIAH2 SLCO5A1 FBXO43 NT5DC3 MYORG IRS4 PBRM1 TPPP3 GSG1L PGGT1B EVA1B CAAP1 DRC5 CYB561 CAVIN1 HSPBP1 PPIL6 HOOK3 ZBTB11 SORCS2 IGFBP7 P4HA3
XPO1 YPEL3 NSMF ENTPD2 KHK GALT TAF10 SF3A2 TFEB CARS1 SYCE1 PEAR1 PCOLCE2 DNAJB11 ZNF644 AUNIP SESTD1 ATP5F1D MAPDA RABL6 TSPAN10 SPTLC2 USP49 TAL1 ARMH3
RNF24 DPCD EP300 FOXRED2 EFNA5 HNRNPLL ZBTB22 GDPD5 RNF187 FGFR3 PLXNA2 LYSMD4 PLEKHA7 ILKAP TENT5A CUL2 SEC14L3 CTSD ADARB2 SLC39A3 DPYSL3 SIX2 SCRIB FAM47E-STBD1 LAMA5
RPRML REL ALKBH2 FOXL3 IMPDH1 FOXJ1 YWHAZ ADAMTS18 KCNH4 ARPP19 PAQR9 IRF2BP1 OXGR1 INO80 CACNA1G PAG1 SHISAL2A CDC42BPA PODXL2 MCF2L2 MGAT4B FRA10AC1 USP46 OGFOD3 ACVR1C
SETBP1 SLC7A4 HERC2 COPS9 TEX261 TALDO1 TPRG1L FAM13A EDIL3 ASH1L MSL1 MRPS35 RELL1 STAT3 TCF24 TMEM65 FBXL8 LRRC47 MARCHF4 CEBPG SORBS1 NEUROG3 PRAG1 CCDC88A LKAAEAR1
ATXN2 B3GAT2 FAT3 FECH MTCH1 UAP1 VAX1 SCN1B PPIC RNASE3 ICA1L HDGFL2 ANKRD52 FBRS NPLOC4 KLRG2 HSF1 SERTAD3 RASGRP1 PHF21A ULK3 PAQR3 ATP2C2 DPY19L3 TMED1
RARRES1 SLC25A29 YWHAB IRX2 KIAA0319L STRN4 CRYZL1 BICRAL NEUROG1 SLC15A1 FYN CCT7 MCL1 DTNBP1 HRURF PUDP MACROD1 CDCA7 RBPMS TTBK1 YRDC DDTL UBE2R2 TTBK2 ADSS2
ZNF511-PRAP1 PAXX HYOU1 KLF4 KBTBD11 AP5Z1 CEP55 ATP2B3 SCX CNOT1 IL6ST-DT RUMY1 STMN1 LRRC20 CTDSP2 DHDDS COPS7B PIGZ CACNA2D2 DUSP5 RNF38 PRPSAP1 NEMP2 TRPC3 NBPF1
MYH9 SURF1 SURF2 RELB TNFRSF25 CHD7 H3C7 OVCA2 B4GALT1 VKORC1L1 ZBTB46 SIMC1 KIF17 POLR3K FANCE PPIP5K1 AKAP8 POMGNT2 ZC3H7A PRTG NACC2 POLR1G VASN IL11 SMURF2
GAL3ST3 MYLK PHTF2 TFAM SOX15 DACT3 SLC26A5 C2CD2L TRIB1 TMEM141 TGIF2-RAB5IF CRIM1 RFK CXADR USP19 AK5 DCXR BAD SH3PXD2A STN1 GPR157 AIFM3 ATG13 PRDX5 ZC3H12C
GGN CORO2B MICALL2 MAFB ARGLU1 SLC43A2 TRIO CRELD1 LMO1 CHST14 RPP40 LPAR3 YIPF7 DLX2 GPR176 WWC2 ZBTB17 CAMK2N1 PDZD8 PLCE1 PRDM15 EGR4 ANKRD9 RBM15 POLG2
ZBTB25 SLC25A1 LNX1 CMPK1 EPHB6 NBPF15 REEP6 TXNL4A PWWP2B NELL1 ESX1 KCTD9 PRKX ARFGEF2 MPHOSPH6 ANHX FAT1 ANKH LY6H RPP25 KNDC1 H6PD MIER2 OPLAH CRYGN
TMEM160 CDKN2C RARRES2 LATS1 ANKZF1 ATG9A SLBP RNF103 CAMSAP3 RSPO1 RNF168 WRAP73 ECI1 FBN3 APP PJVK DMRTA2 PRKD3 MYCL LRP5 ARHGEF16 NOVA1 HHIPL1 CHRDL2 APEH
CCNK NAA10 GET4 TMEM87B RAB4A RBM38 PRRT4 CUL3 PPP2R5A ZNF32 CRAT TP73 RHOBTB1 CREG1 SOBP RNASEH1 CDKN2B PDIK1L IDUA LRBA RFNG PRKCB SOX8 NEURL1B SPATA2L
TMPPE GLB1 ADAMTSL4-AS2 WNT2 KIF3A TMBIM1 KMT2A CLCN7 SQLE PCNX2 RCN1 CLEC2L ID2 PSMB8 TMEM116 GRK4 KCNS2 SPTB SLC12A7 RPS2 ADRB1 BHLHE40 NT5C3A SHOX2 IRF2
SOAT2 CRLF1 KAT6A CISD1 TRIM3 CHUK RUNX1T1 AURKAIP1 PPDPF SLC20A2 SYNE1 PLIN4 CBX6 ESPN LSM5 AVL9 LRATD1 MAP7 OGA INPP5F KIF21B GPC4 CIB1 PACSIN3 RALGPS1
DIO3 SBF2 LMNB2 SOX11 TSPYL5 ADAMTS10 MYBBP1A SNX29 CDIPT B3GNT7 TMEM192 TP53RK FCHSD2 DUSP9 RNF152 FRMD4B ZNF425 ZNF398 MAD1L1 AP3D1 SMAD6 DPY19L2 TWF2 ADCK2 GAMT
POLE2 ARF3 CPAMD8 TMEM50B PIK3C2B UBE2S NUCB2 CCDC102A ELOVL4 MAPKAPK2 BORCS6 DGKZ MTSS1 TRIR SLC30A4 TARS3 TMEM171 CCDC71 SELENOW DOK4 EIF4A3 ZYX ALG3 EEF1AKMT4-ECE2 EEF1AKMT4
EPB41L3 RHBDF2 FANCA COL7A1 NFKBIE POLR3H ENDOD1 ETV6 ACOX1 NES FAM241B DYNLT1 TLE3 RBMS1 VCP STOML2 PID1 ZNF16 DNAJC27 CCDC137 S1PR2 MTURN PTPRG CISD2 PPM1M
PCDH8 SLC6A9 NAPSA STAM2 ERCC3 PGF HES7 AXIN1 LCMT2 PLLP WDR59 ALDH18A1 GOLGB1 AMPH CCDC110 UCN RHOF EGLN3 TXNDC16 DNAH5 GPCPD1 QKI BLTP3A GFER BOP1
TANC2 KIAA0040 EID2 KDELR2 NR4A2 NEK5 GSKIP ATG2B POLE3 KCNK12 CDK2AP2 FGF9 MAD2L1BP ELMOD1 ADAMTSL4 AQP11 IMMT TIPIN KCNC1 EHBP1L1 ACTR8 BAG5 SLC12A4 P3H4 LRRC32
